Organism: Rattus norvegicus
Source: Alliance of Genome Resources disease annotations
Evidence codes: IDA direct assay; IEA electronic annotation; IEP expression pattern

Associated genes (15):
- Actl6a (actin-like 6A): marker, IEP PMID:23677776
- Actl6b (actin-like 6B): marker, IEP PMID:23677776
- Apex1 (apurinic/apyrimidinic endodeoxyribonuclease 1): implicated via orthology, IEA based on APEX1 (Hsa)
- Fkbp8 (FKBP prolyl isomerase 8): implicated via orthology, IEA based on Fkbp8 (Mmu)
- Gli1 (GLI family zinc finger 1): marker via orthology, IEA based on GLI1 (Hsa)
- Gli2 (GLI family zinc finger 2): implicated via orthology, IEA based on GLI2 (Hsa)
- Mthfd1 (methylenetetrahydrofolate dehydrogenase, cyclohydrolase and formyltetrahydrofolate synthetase 1): implicated via orthology, IEA based on MTHFD1 (Hsa)
- Mthfr (methylenetetrahydrofolate reductase): implicated via orthology, IEA based on MTHFR (Hsa)
- Mtr (5-methyltetrahydrofolate-homocysteine methyltransferase): implicated via orthology, IEA based on MTR (Hsa)
- Mtrr (5-methyltetrahydrofolate-homocysteine methyltransferase reductase): implicated via orthology, IEA based on MTRR (Hsa)
- Ptch1 (patched 1): marker via orthology, IEA based on PTCH1 (Hsa)
- Rnf2 (ring finger protein 2): marker, IEP PMID:20515739
- Runx1 (RUNX family transcription factor 1): implicated, IDA PMID:26172505
- Suz12 (SUZ12 polycomb repressive complex 2 subunit): marker, IEP PMID:20515739
- Zic3 (Zic family zinc finger 3): implicated via orthology, IEA based on zic3 (Dre)

Further genes annotated to more specific terms (5):
Notch3 Slc2a1 Tmem67 Vangl1 Zbtb16

Disease: spina bifida
A neural tube defect that is characterized by incomplete closing of the spine and membranes around the spinal cord during early development.
Identifier: DOID:0080016
Synonyms: cleft spine; open spine; rachischises; rachischisis; schistorrhachis; Spina Bifidas
Parent terms: is a neural tube defect
Child terms with annotated genes: myelomeningocele (1); meningocele (4)
